WAY-389492
Homo sapiens, Probes & Drugs

Targets (9):
- AMPC: biochemical pActivity 4.4
- APP (amyloid beta precursor protein): biochemical pActivity 4.92
- GALR3 (galanin receptor 3): cellular pActivity 5.53
- HSF1 (heat shock transcription factor 1): cellular pActivity 6.73
- HTT (huntingtin): biochemical pActivity 6.15
- LMNA (lamin A/C): biochemical pActivity 5.65
- NR2F2 (nuclear receptor subfamily 2 group F member 2): cellular pActivity 5.37
- RORC (RAR related orphan receptor C): biochemical pActivity 5.32
- SNCA (synuclein alpha): biochemical pActivity 9.3
